Organism: Mus musculus
Source: Mouse Genome Informatics, Mammalian Phenotype annotations of single-gene genotypes
Further genes annotated only to more specific terms: 732

Genes whose perturbation gives this phenotype (18):
- Acadsb (acyl-Coenzyme A dehydrogenase, short/branched chain): Acadsb<em1(IMPC)J>/Acadsb<em1(IMPC)J>
- Apmap (adipocyte plasma membrane associated protein): Apmap<em1(IMPC)J>/Apmap<em1(IMPC)J>
- b2b370Clo: b2b370Clo/b2b370Clo
- b2b635Clo: b2b635Clo/b2b635Clo
- Cfap161 (cilia and flagella associated protein 161): Cfap161<em1(IMPC)Ccpcz>/Cfap161<em1(IMPC)Ccpcz>
- Dctn5 (dynactin 5): Dctn5<b2b315Clo>/Dctn5<b2b315Clo>
- Dlx5 (distal-less homeobox 5): Dlx5/Dlx6<tm1Levi>/Dlx5/Dlx6<tm1Levi> PMID:12434331
- Dlx6 (distal-less homeobox 6): Dlx5/Dlx6<tm1Levi>/Dlx5/Dlx6<tm1Levi> PMID:12434331
- Dync2h1 (dynein cytoplasmic 2 heavy chain 1): Dync2h1<b2b414Clo>/Dync2h1<b2b414Clo>
- Ednra (endothelin receptor type A): Ednra<tm1Ywa>/Ednra<tm1Ywa> PMID:9449664
- Enam (enamelin): Enam<tm1.1Jcch>/Enam<tm1.1Jcch> PMID:18252720
- Fam107b (family with sequence similarity 107, member B): Fam107b<tm1a(KOMP)Wtsi>/Fam107b<tm1a(KOMP)Wtsi>
- Ficd (FIC domain containing): Ficd<tm1b(EUCOMM)Hmgu>/Ficd<tm1b(EUCOMM)Hmgu>
- Ifnk (interferon kappa): Ifnk<tm1.1(KOMP)Vlcg>/Ifnk<tm1.1(KOMP)Vlcg>
- Ift140 (intraflagellar transport 140): Ift140<cauli>/Ift140<cauli> PMID:24009529; Ift140<tm1b(KOMP)Wtsi>/Ift140<tm1b(KOMP)Wtsi> PMID:24009529
- Ift27 (intraflagellar transport 27): Ift27<tm1b(EUCOMM)Hmgu>/Ift27<tm1b(EUCOMM)Hmgu> PMID:25446516
- Irf6 (interferon regulatory factor 6): Irf6<tm1Mjd>/Irf6<+> PMID:17041603; Irf6<clft1>/Irf6<clft1> PMID:20196077
- Itga6 (integrin alpha 6): Itga6<tm1Egl>/Itga6<tm1Egl> PMID:8673141

Phenotype: abnormal mouth morphology
any structural anomaly of the proximal portion of the digestive tract containing the oral cavity and bounded by the oral opening
Identifier: MP:0000452
Synonyms: mouth malformation
Parent terms: is a abnormal facial morphology
Child terms with annotated genes: absent mouth (9); abnormal tongue morphology (122); abnormal tooth morphology (329); abnormal oral mucosa morphology (15); increased mouth tumor incidence (5); abnormal palate morphology (384); abnormal lip morphology (56); oral atresia (4); abnormal mouth floor morphology (1); abnormal oral cavity morphology (10); oral cleft (352); abnormal periodontium morphology (33); abnormal mouth shape (1); abnormal mouth size (12)
